Organism: Homo sapiens
Source: Harmonizome dataset Reactome Pathways 2024
Set type: pathway
Association: protein-pathway associations from curated pathways
Measurement: association by literature curation

Genes (22):
ARNT ARNT2 BDNF BMAL1 CDK5 CDK5R1 CREBBP FOS GEM INS IQSEC3 MAGED1 MAPK1 MAPK3 MDM2 NAMPT NPAS4 PLK2 RBFOX3 RET SYT10 XPO1

Gene set: NPAS4 regulates expression of target genes
Link: https://reactome.org/PathwayBrowser/#/R-HSA-9768919
